# ERGOTAMINE TARTRATE

Organism: Homo sapiens
Source: DGIdb

Targets (7):
- ADRA2C (adrenoceptor alpha 2C): agonist; ChEMBL
- ADRA1A (adrenoceptor alpha 1A): agonist; ChEMBL
- ADRA2B (adrenoceptor alpha 2B): agonist; ChEMBL
- ADRA1B (adrenoceptor alpha 1B): agonist; ChEMBL
- ADRA1D (adrenoceptor alpha 1D): agonist; ChEMBL
- ADRA2A (adrenoceptor alpha 2A): agonist; ChEMBL
- HTR1D (5-hydroxytryptamine receptor 1D): agonist; ChEMBL
